# AMOT

Organism: Homo sapiens
Source: miEAA, NPInter mature

microRNAs (90):
- hsa-miR-105-3p
- hsa-miR-766-3p
- hsa-miR-532-3p
- hsa-miR-1251-5p
- hsa-miR-103b
- hsa-miR-29a-3p
- hsa-miR-1185-5p
- hsa-miR-200a-3p
- hsa-miR-603
- hsa-miR-16-2-3p
- hsa-miR-593-3p
- hsa-miR-4272
- hsa-miR-1539
- hsa-miR-570-3p
- hsa-miR-362-3p
- hsa-miR-196a-3p
- hsa-miR-1237-3p
- hsa-miR-520a-3p
- hsa-miR-548o-3p
- hsa-miR-649
- hsa-miR-641
- hsa-miR-206
- hsa-miR-770-5p
- hsa-miR-3188
- hsa-miR-1179
- hsa-miR-3121-3p
- hsa-miR-597-5p
- hsa-miR-3179
- hsa-miR-486-3p
- hsa-miR-613
- hsa-miR-4311
- hsa-miR-1-3p
- hsa-miR-450b-3p
- hsa-miR-625-3p
- hsa-miR-98-5p
- hsa-miR-204-5p
- hsa-miR-432-3p
- hsa-miR-875-3p
- hsa-miR-513b-5p
- hsa-miR-211-5p
- hsa-miR-26a-2-3p
- hsa-miR-17-3p
- hsa-miR-3144-3p
- hsa-miR-665
- hsa-miR-890
- hsa-miR-495-3p
- hsa-miR-7-2-3p
- hsa-miR-518c-3p
- hsa-miR-3130-3p
- hsa-miR-1253
- hsa-miR-1229-3p
- hsa-miR-3146
- hsa-miR-5688
- hsa-miR-1912-3p
- hsa-miR-1284
- hsa-miR-4292
- hsa-miR-183-3p
- hsa-miR-3065-3p
- hsa-miR-188-3p
- hsa-miR-942-5p
- hsa-miR-1207-3p
- hsa-miR-4458
- hsa-miR-612
- hsa-miR-29c-3p
- hsa-miR-26b-3p
- hsa-miR-221-3p
- hsa-miR-627-5p
- hsa-miR-548b-3p
- hsa-miR-29b-2-5p
- hsa-miR-525-3p
- hsa-miR-512-3p
- hsa-miR-6835-3p
- hsa-miR-186-3p
- hsa-miR-1299
- hsa-miR-330-3p
- hsa-miR-16-1-3p
- hsa-miR-196b-3p
- hsa-miR-222-3p
- hsa-miR-3157-5p
- hsa-miR-508-3p
- hsa-miR-125a-3p
- hsa-miR-505-3p
- hsa-miR-3134
- hsa-miR-182-3p
- hsa-miR-3148
- hsa-miR-544b
- hsa-miR-4500
- hsa-miR-181a-2-3p
- hsa-miR-203a-3p
- hsa-miR-370-3p
